Set: MP_ABNORMAL_MELANOBLAST_MORPHOLOGY
Species: Mus musculus
Database: MSigDB 2026.2.Mm, Mammalian Phenotype Ontology
Description: any structural anomaly of a cell that originates from the neural crest and differentiates into a pigment cell
Exact source: MP:0009783

Members (6):
- Gli3 (GLI-Kruppel family member GLI3)
- Kit (Kit proto-oncogene receptor tyrosine kinase)
- Kitl (kit ligand)
- Sox10 (SRY (sex determining region Y)-box 10)
- Edn3 (endothelin 3)
- Fscn1 (fascin actin-bundling protein 1)
